Gene set: Hereditary congenital facial paresis
Species: Homo sapiens
Database: Enrichr library Rare Diseases AutoRIF ARCHS4 Predictions
Set type: genes associated with a disease
Resource: https://amp.pharm.mssm.edu/geneshot/

Genes (200):
KLHL40, MYH7, TNNC1, TMOD4, AMPD1, DUSP26, MYOM2, SGCA, CTNNA3, LDB3, NSG2, KALRN, APOBEC2, TEAD1, SMYD1, RBM24, AGAP1, SYPL2, NFE2L1, RTN4, PTPRM, DIP2C, FHOD3, PTPRS, TRDN,
HSPB8, ABLIM2, CAP2, CASTOR3P, PPP2R3A, OPTN, RUSC2, ANKRD23, KLC1, MYOM1, TMEM38A, ZCCHC24, ATP9A, KIF1B, MYOZ1, KLHL38, MYADML2, HSPB6, CORO6, ANK2, ITGA7, ATP1A2, OBSCN, PERM1, MYH2,
PPP1R3A, TCAP, MYBPC1, PDLIM3, MAP2, FITM1, TTN, TPM2, BIN1, CAVIN4, PEBP4, CA3, MAPRE3, SYNPO2L, PACSIN3, SAMD4A, DTNA, HSPB2-C11orf52, MYLK2, ENO3, CACNA2D1, LRRC39, SORBS1, CLASP2, TACC2,
RP11-766F14.2, ACTA1, RPL3L, MYO18B, MYL1, STAC3, ZYG11B, ALPK3, CSRP3, FBP2, TNNT1, DST, PHLDB1, ATP2A2, CFL2, KLHL41, UNC45B, HJV, DCHS1, LMOD2, CACNG1, RTN2, TNNT3, SPTAN1, LRRC14B,
MEGF8, RUFY3, SLC25A4, AC013461.1, RPS6KA2, MYF6, XIRP2, PACS2, CH17-472G23.4, AKAP6, SMPX, JPH2, PLPP7, SMTNL1, NCAM1, MB, MYOT, TOM1L2, FHL1, SYNPO, USP13, ARHGAP21, C10orf71, CMYA5, PGAM2,
SEMA6C, PKIA, SYNM, PCBP4, SHISA4, GDI1, DNAAF9, DCLK1, KIF1C, LRRC2, DCAF6, MRAS, DHRS7C, HRC, SGCG, PPP1R1A, DES, NRAP, MAPT, SRL, ASB10, TRIM54, NFASC, TNNI1, HHATL,
CDC42BPB, FBXO40, DNAJB5, RBFOX1, CACNA1S, PDE4DIP, GPC1, MYL3, ATP2A1, CASQ1, ACTN2, PPP1R3C, ZBTB47, SNTA1, MYPN, CELF3, SLN, NEB, SPEG, STYXL2, TXLNB, SASH1, KCNJ12, SVIL, RPL7P3,
CKM, SMCO1, PPP1R12B, TNNC2, CACNB1, APLP1, COX6A2, PFKM, NT5C1A, SYT11, PYGM, ADSS1, CTIF, PAFAH1B1, KLHL31, MYOM3, RBFOX2, MYBPC2, NDRG4, MAP4, SMTNL2, TNNI2, CKMT2, FYCO1, CAND2
